# positive regulation of protein export from nucleus

Organism: Candida dubliniensis CD36
Source: Gene Ontology annotations
Aspect: biological process
Evidence codes: IEA electronic annotation

Any process that activates or increases the frequency, rate or extent of directed movement of proteins from the nucleus into the cytoplasm.

Genes annotated directly: acts upstream of or within, IEA (6):
BCY1, CD36_05760, CD36_72430, CDC5, RNA1, TPK2

Identifier: GO:0046827
Synonyms: positive regulation of protein export from cell nucleus; positive regulation of protein export out of nucleus; positive regulation of protein transport from nucleus to cytoplasm; positive regulation of protein-nucleus export; up regulation of protein export from nucleus; up-regulation of protein export from nucleus
Parent terms: is a positive regulation of nucleocytoplasmic transport; is a regulation of protein export from nucleus; is a positive regulation of intracellular protein transport
Regulates: positively regulates protein export from nucleus
